Factor: HIF3A (hypoxia inducible factor 3 subunit alpha) (part 1 of 4)
Species: Homo sapiens
Database: GTRD 20.06
Method: at least one ChIP-seq meta-cluster of the factor in the promoter, -1000 to +100 bp from the transcription start site

Bound genes (11035):
EEIG1, ABLIM2, SAXO6, ZC3H13, ATP6V1G1P5, DOK4, CDCP1, ENSG00000245904, ENSG00000227946, RAMAC, NDRG2, SNORD1C, FGFR1, CILP, CLCN7, TSPOAP1-AS1, ENSG00000255257, ERGIC2, FKTN, MIX23, FAT3, MTX1, AP001412.1, PHF3, MARCHF10-DT,
AC068205.2, PTPRG-AS1, MIR365A, POC1B-GALNT4, RNU6-823P, MAPK6-DT, TOX4, PARP10, BNIPL, ZNF542P, LGI3, ENSG00000228350, DUSP19, VPS72, CAT, TSC22D2, RNA5SP90, GPR37L1, OGFR, GPAM, FXYD5, ZFAND2A-DT, DIMT1, FARS2, WDR4,
PLEKHM3, ZFP90, AIDA, LINC00871, STAT6, DDX6, FAM110A, ANO7, AC005920.1, EPHB4, AC005785.1, SLA, IFI27L2, ACTG1, CRISP3, TENT5B, COPB1, NOM1, SNORA73A, CYB561D1, LAMTOR5-AS1, RAG2, CSNK1E, BAMBI, AKAP1-DT,
GNAL, ENSG00000216331, GARRE1, AL031663.3, TMEM97, IPO13, ENSG00000248515, RNA5SP180, ARFIP2, CTTN, CAMKK1, EIF2AK3-DT, PBX1, TMEM18, H2AC12, NDUFV1-DT, NCKAP1, UPK3B, STRBP, GPR180, IL5, ROCK1P1, TDRD7, ZNF20, HTRA2,
FAM13A, ZNF841, EGFL7, CPNE3, TRIOBP, CDK5, GCAWKR, NAALADL2, C15orf61, SRRT, XRCC4, ZKSCAN2, CCNB1, ZNF276, LOC101928053, CDH12, MGAT4B, KCNC3, NCAPD3, DENND1A, ENSG00000236352, PDE11A, PAQR5-DT, KIF15, TYW3,
ZFP2, HSPA12A, MTHFD2, PACSIN3, CBFB, HIKESHI, IL5RA, NEO1, CD101-AS1, SF1, FAM8A1, SOBP, DNAAF8, ENSG00000257818, PIGZ, ZBTB4, ELL3, MIER1, PDE7A, INO80B-WBP1, FAM13B, ENSG00000119812, ENSG00000229931, BTBD7, ATAD1,
LOC101927993, DOK1, TBC1D2B, ABCF3, BRPF1, RBM12B-DT, ENSG00000266955, ENSG00000250654, ENSG00000238287, KIF18A, PCTP, MEF2C, VPS41, ENSG00000277922, PIH1D1, FAM120AOS, ACAP3, PTPN18, NDUFA3, CEP15, ENSG00000278954, ENSG00000225511, DNAJC10, HAUS1, SH3GL3,
ELF4, GPI, GLYATL1, PLEKHH3, ARL6IP5, ZNF180, EIF4EBP2, ENSG00000271443, RDH10, AC026726.1, RSRC2, AL158847.1, CLDN8, ADGRG6, AC018558.2, AL162171.1, BIN3, MIR6853, BAZ2B, AL109976.1, LOC110467521, TMEM134, AC110285.5, MIR17HG, SNORA24,
SLC44A3, CCNA2, SYNJ1, AXIN1, MAGOH-DT, ENSG00000274915, EIF3J, Z99572.1, CCHCR1, SNX27, DNM1, VMAC, DDC-AS1, ENSG00000256377, EXTL1, CLK1, GSTO1, DRD2, SLC25A12, ESAM-AS1, AP3B2, MKKS, LRRC63, CADPS, THNSL1,
SLC46A2, ACTR6, ZNF471, ENSG00000223559, RAET1G, EHD3, ENSG00000250634, HNRNPAB, MIR1538, AGBL2, FDPS, ENSG00000231920, ENSG00000276494, CHDH, TTLL4, NDUFV3, NT5C, RBM12, AIRIM, ALG1, CASTOR3P, LINC02236, ASIC2, MDH2, HEATR5B,
PIGBOS1, EIF4E1B, ENSG00000272135, DNAL1, RDH14, AC083880.1, VAMP8, ZNRF1, EEA1, VOPP1, SVIL, CYC1, SYNGR2, ENSG00000280139, ENSG00000232599, FADS1, DIO2-AS1, SORL1, GYS1, ATP5MC1, GLRX5, COQ4, WDFY2, GIPR, HOXA10,
LOC124903670, KCNQ3, BRCA2, DTX1, NRGN, CLIP4, LOC124902752, FOSB, ZNF566, CHCHD3, ENSG00000259700, MARCHF4, HAR1B, AC026461.3, IGHV1-24, PRPF6, GNG2, UQCRQ, VPS33B-DT, SEMA4F, HEXA, ABCG1, TAB2, MST1, BACH2,
AP003119.3, ENSG00000283563, ENSG00000215878, GNB5, CD274, ENPP5, AC009088.3, TSPEAR-AS1, GMDS, NECTIN4, PYCR2, PRKD3-DT, EIF3A, AC100836.1, SUMF2, TMCC1, CCDC110, TADA2A, MAGI1, PDE6D, FBXO11, ADPRM, RPL34-DT, SNX14, HNRNPLL,
ZNF143, MEAF6, WAS, UNC45A, MIR4448, MROH1, ENSG00000203497, AC009126.1, LTBP3, DTNBP1, TERF2, ARL2BP, RALGAPA1, CSRP1, TDRKH, GPRC5C, TBKBP1, PCMTD1, ARHGAP19-SLIT1, ZC3H6, LIMK1, ENSG00000233723, TMEM38B, ACAD9, ENSG00000279886,
ENSG00000251209, ENSG00000280367, ENSG00000250222, YAP1-DT, PLEKHG3, SULT4A1, CLDN7, FAM171A1, CHSY3, NFKBIE, ENSG00000279430, AL137060.3, CELF6, ELMOD2, MSTO1, ZFP28, ENSG00000268510, TMEM106C, FARSA, SYTL3, TBC1D16, TBCC, LOC105369885, ENSG00000276530, TMEM222,
ENSG00000277511, RSPH1, RORC, AP001107.2, CASTOR1, BLACE, ENSG00000236519, TP53RK, ESCO2, CERS5, CLHC1, SIGIRR, NOMO3, SETBP1-DT, FRRS1, TMEM160, ENSG00000272146, C17orf67, TMBIM6, ENSG00000237854, CENATAC, ITGAL, GAL3ST3, ABLIM1, TBC1D10A,
CDH23-AS1, GMEB1, PSD4, WHRN, NUMA1, TMEM41A, ARHGAP45, COMMD1, PIP4K2A, SKP1, XPO4, RNASEH2A, EXO5, BLOC1S5, GSAP, RHBG, HS1BP3, AC145285.6, SAT1-DT, TRAV36DV7, LOC124904695, CSTF2, PRC1, EPS15, RN7SL774P,
ENSG00000227492, MRGBP, WIPI2, ARL4A, CCDC120, MIR153-1, ENSG00000205424, RHPN1-AS1, SNW1, MRPL52, BMI1, ZNF891, ENSG00000258457, ZNF664, NEU1, ENSG00000255050, NDUFA11, RNF222, ANKRD34C-AS1, MARVELD3, CENPC, KPNA5, ENSG00000254871, PDE9A, CLINT1,
PIK3R5, CENPQ, TFB1M, ARID5A, LOC100506405, MGAT1, TRAK1, EIF4H, FAM168A, PCYOX1, SNORA7A, GPR78, H3C12, SPRY4, ABCA2, TFIP11, TMEM123, PIGS, PCM1, FGD5, NME9, KCTD17, SLC44A4, ETV7, SNORD35B,
ZMAT5, ENSG00000280003, DEAF1, ERCC2, RPS3A, ALKBH6, PSCA, MLLT1, CDS1, TTLL9, MAP2K2, SNRPA, LINC00898, HTR5A, DUSP8, AP1M1, CUEDC2, DOP1B, ENSG00000214439, AC009093.4, AC040914.1, ENSG00000230641, UBE2B, PITPNC1, PFKFB3,
PRICKLE3, ERP27, ZNF702P, YIF1A, HNRNPA3, FAM86MP, DRG1, SDHA, ASRGL1, JAKMIP1, MED4, ENSG00000253047, DOC2A, ENSG00000228312, PDE1B, LACTB, FBN3, REL-DT, RBPMS-AS1, LOC124900339, PCDHGB1, ABHD10, BTBD1, CMBL, HOTAIR,
MIR4733, ANAPC16, ENSG00000262304, ENSG00000272410, ARHGAP21, DUSP10, NCOA7, SNHG3, SLC38A2, GLA, H3-3B, ENSG00000251003, CCDC146, MMP13, AL133551.1, ESYT1, PMS2P3, TRIM27, PTCD1, HIRA, GGT6, PRELID3A, ENSG00000280129, PTCD2, AL359710.1,
CCDC24, VAMP4, SF3B4, ZNF264, DAZAP1, ATXN1L, DANCR, TPRN, XRCC1, SLC9A1, PCSK6-AS1, ATP5PB, CALM2, ENSG00000279691, SPAG5, LFNG, WDR48, RPL19, SLC30A9, ESR2, WDFY3-AS2, IDH3B, MTARC2, MIR181A2HG, SAMD13,
ERC2, ZC3H12C, MTHFSD, RRAGB, TFAP2A, KRTCAP2, SYNE1, RSPH4A, MGC16275, MYH10, RPL35, H4C16, CEP135, CIT, EIF4A1, ENSG00000271727, GNA15-DT, STOX1, WDR25, PPM1A, MPDZ, SAE1, LINC02846, AP004609.1, CD6,
DCAKD, USP10, METTL2B, NOL12, PRKAG2, GLRA2, EOLA2, DCK, PPP1CC, EMC2, AL360270.3, TRAV3, AC020558.1, AL450992.1, INO80B, SPRYD4, AL513211.1, MED28-DT, ARID1B, AKIRIN2, PARP3, DPP9, DDX3X, SNN, NOTUM,
NFYC, AC011462.3, FHOD1, DCUN1D4, LRRC57, EDEM2, AP000879.2, CASC2, F2RL1, PLEKHF2, FN1, GLIPR1L1, ENSG00000253695, ENSG00000257327, ENSG00000267475, ENSG00000261147, YLPM1, ENSG00000260874, PARPBP, METTL22, RAC2, CISH, RNASET2, MSL1, CCDC13,
NPAS2, SPCS3-AS1, MED7, LRRC38, SPATA6L, LINC03009, PRDM15, USP3, AC093424.1, AGTPBP1, GPS2, ENSG00000261647, AC132872.2, KRTAP12-3, CFAP70, ZC3H15, RNH1, PITX1, ENSG00000261485, TLE5, ZNF808, AC092920.1, SPATA1, PFDN6, ORC1,
RNVU1-2A, GAPVD1, RELT, WNT10A, ENSG00000249116, ENSG00000176222, RGS6, DECR2, STAT3, NUP85, ALPL, MSRB2, AC132872.1, RFESD, MIR4734, DDX52, ENSG00000213673, ENSG00000238045, CLIC4, CTU2, TMEM175, EPC1, UEVLD, HS6ST1, ENSG00000256035,
FMC1-LUC7L2, CRTC3-AS1, RORB, ZNF773, PAX9, KPNA6, CHMP4B, GNA11, RBM27, HERC2P3, PRRC2C, PPP5C, MYL2, PLA2G7, TNIP2, YBX2, TMEM158, TET2, FBXL12, JAKMIP1-DT, RLF, SPG21, TMCC2, NSFL1C, LATS1,
TOGARAM2, METTL15, COLEC11, ENSG00000253882, XPO5, ENSG00000235785, CCR10, FCHSD1, DUSP2, PLAAT3, NRAV, DMXL2, NME7, RPL3, URGCP, ENSG00000238266, VDR, EDRF1-DT, KAZALD1-DT, RBPMS, LINC01637, AC023790.2, ENSG00000263063, WDR27, RNASEH1-DT,
SGK3, ENSG00000275646, NOMO1, RPS4X, TLE1, HELB, C12orf57, GSK3B-DT, LMLN, YBX3, MGRN1, ARL11, AC087623.1, BLZF1, PRKAR2A, ENSG00000226435, KLC1, OPRK1, SEC13, NRAD1, SLC46A3, LOC105274304, KRT80, ITIH5, RPL30,
CUX1, BRI3, YIF1B, RPS8, OSBPL6, RPTOR, NEK4, C4BPB, AC108868.2, GALC, SLC1A6, ZFAND3, UTP4, RASSF5, FXYD6-AS1, RTN4RL2, ENSG00000272969, F3, DDX51, EXTL3, MIR4258, LINC02762, ENSG00000265460, PIGK, KIF4A,
COX7A2, SPTAN1, GALNT9, ZNF717, ENSG00000198948, ENSG00000274322, LINC01484, TNFSF10, FAM114A2, ENSG00000229498, FRYL, RESP18, AL034548.1, LIMK2, PRR3, AUP1, LNX1, DNAAF10, SKP2, RGS9, ENSG00000267188, NEIL3, ABCB10, NVL, TOE1,
TICAM1, LINC02569, ENSG00000272894, NAA35, CMTR1, AC135371.1, TLCD3B, POLR2C, MPV17, HAGHL, ZNF8-ERVK3-1, ENSG00000233797, NME1, GFOD3P, KLF7, CDH13-AS2, AAGAB, RERG, ENSG00000203761, TMEM79, SFTPC, GRIN3B, TRIAP1, IPO8, BSN-DT,
APC, KIF27, UMPS, TMEM201, PHLDA2, KCNJ2, MIR6715B, SYNPO2L-AS1, ZMAT4, B4GALT2, ELP1, MTTP, ENSG00000267314, TLN2, PPP1R3C, AL031432.3, STMN3, C11orf58, UBXN1, CLEC16A, GABARAPL1, ENSG00000259788, POM121C, CCDC9B, CD55,
CCDC77, UCP2, ENSG00000250600, ENSG00000260000, PTPRG, MRPL39, ENSG00000249967, PPP2R1B, COX18, DKKL1, ZNF790-AS1, MKRN2, YPEL2, NPTXR, VKORC1L1, ITPR3, AP5M1, PIGC, MTMR3, FBXL6, ENSG00000230658, NPHP3, POLE4, NTMT1, TMEM216,
RABGGTA, CXCL14, MYRFL, NAA50, C1orf174, PLPP7, ETV1, NACC2, CD99, KDM1A, PAPSS1, TM7SF2, PPM1K-DT, CCDC159, PPP2R5B, TMEM250, PRDX2, RNU6-406P, LCP1, CYP4X1, ENSG00000283411, FER1L4, ENO2, PTCHD1, ORC6,
SEMA4A, UMODL1, ZNF433, TNPO1, ENSG00000232298, INPP4B, SLC30A5, AC100835.1, SYT4, ARHGAP19, PARN, AP000757.2, ENSG00000279940, NEK2-DT, ENSG00000248727, NDRG3, EXOC2, CCT7, HBP1, MGAT4A, KIAA1586, PRDX3, PRKCZ, TECPR1, CHST13,
ATF2, SPATC1L, PLCB2, ANO8, SPACA1, MED6, NTN3, ENSG00000228791, PSPH, TSPYL4, EPCAM, SPART, ENSG00000223768, PTPN14, CARMIL2, OSMR, SMARCC1, AC027449.1, ZNF510, SMO, ENSG00000232238, SLC66A2, SNX1, COPE, LPCAT4,
AC106874.1, KIAA0232, EMC7, AC099524.1, EML4, TSHR, PITHD1, UBALD1, TMA7, PHC1, AC016405.2, PFDN1, TTL, BEX4, LOC100131041, BEGAIN, CETN3-AS1, AC010761.5, LOC105374655, MAPKAPK3, CTNND2, AC244453.2, ANO3, RSRP1, TMEM69,
AL160313.1, ENSG00000260018, PLEKHB2, LINC01555, SLC39A6, USP41P, AC008438.2, RANGAP1, TRIM14, COASY, UBE2V1P4, IFT38, VAC14, TPRG1L, SPAG17, SLC9B1, ENSG00000260493, RDM1, SLC38A4, SHOC2, SLC9A8, PPP1R8, ARK2N, TAOK2, COX6B2,
SGSH, ZCCHC7, ZNF321P, PLPP4, THYN1, SUGP2, ZNF559, NDRG1, TRIM39, AL158817.1, KNTC1, GLOD5, ENSG00000229782, TMEM232, RCC2, ACOX1, PLEKHA5, ELOVL3, ATP5PF, FIZ1, MCRIP2, ZNF281, ANKRD2, SYNCRIPP1, AL138831.1,
NSUN5, GARIN5A, ENSG00000272762, RAB30, AC015712.1, GABPA, EOLA2-DT, MRPL32, DRC4, ENSG00000279879, PROSER2, LNCMB1, XNDC1N, TOLLIP, STIM2, ANTKMT, ENSG00000258384, ENSG00000274086, CLASP1, SFR1, PHF12, IGF2BP3, OTUD5, MTCH2, TSPAN31,
LOC124904154, MOCOS, UBE3D, ECHDC2, TARS3, ENSG00000226900, LMAN1L, C2orf42, GBF1, BEND3, ING2, ENSG00000258469, CD99P1, PPP1R3B, MED1, ZC3H11A, GBX1, CCNO-DT, DENR, REXO2, UBQLN1-AS1, ELMOD1, ENSG00000267325, BSG, MDFI,
RPLP1, SGSM3, PPP4C, GPR146, ARL5A, ENSG00000217585, MAPK8IP3, ZDHHC17, ENSG00000279114, KDM3B, AL137027.1, KCNJ11, AL589739.1, GGA2, ZBTB33, BCL2L1-AS1, C10orf95-AS1, C6orf120, RPN2, MCPH1, MRPS26, NAV2, AC016876.3, GTF2IP4, SLC7A8,
TTC16, ABCF2, ENSG00000244300, ZNF384, SPAG9, ZNF781, PKP3, RAP1GAP2-AS1, SLC17A6, FNDC11, ELOA, LRRC8C, PDE4DIPP6, LINC02671, DPY19L2P4, AL021578.1, RNGTT, SUZ12, FOXC1, ENSG00000272053, VAV2, ENSG00000283263, LSM8, SLC25A22, MIR6784,
NFATC2, CRABP2, CRIM1, AMZ1, AP003031.1, SDR16C5, ELK3, BOLA3, GLI3, HERC2P2, HSPA4, PDE4A, DPH3, SNRPD2, ADCYAP1R1, ENSG00000268186, SSR4, CEP126, ENSG00000273734, CDK20, RDH13, NDUFAF1, SH3TC1, DBF4B, FAM174B,
CENPS, NPIPB2, CGRRF1, RAD51, RNU5B-1, PLEKHG4, RAB4B, C9orf72, UPF1, RFX1, COL8A2, ENSG00000256646, PIK3C2G, TOMM22, GNAI3, GNAS, BRD10, CDNF, CAPZA1, AC005696.1, LINC02704, ENSG00000279602, AC008734.2, MED12L, AAR2,
PPP1R3E, LRP8, AGMAT, ACAA1, ENSG00000279901, TAF1A, ATOX1, ZYG11B, UBE4B, ENSG00000255339, AL353801.3, SNAI2, TGFA, THBS3, POMT1, ATP6V0D1, MIR567, EMC8, MIER2, AP1G2, DNAI7, CENPW, SELENOW, SLC30A6, PGAM1,
ENSG00000220483, NDUFB8, ERICH6, MAT2A, PPAT, ABHD3, DNTTIP1, BEX5, RNF26, ICAM1, ACP2, MECOM, GPC3, ELFN1, PEX11G, COMMD5, PAIP2, KIF21A, MAP3K8, CTCF, GRAMD1B, ENSG00000283352, UBE2D1, ZFAND5, UST,
IGFLR1, EFHC1, PTRH2, XXYLT1-AS1, REPS2, TIGD6, MALSU1, CHD3, ADAMTS9, ZNF317, SART1, ANKRD37, CPNE7, TMEM218, CSRNP3, ENSG00000261832, ZNF710, ZNF606, PPM1E, ENSG00000226942, ZNF320, ENSG00000181135, CTNND1, WWTR1-AS1, LAMB2,
ZKSCAN8, HACD2, SOCS3-DT, CCT5, MIR6815, SLC25A29, LSM5, ENSG00000225046, RPAP1, BRF2, AKT1S1, CLEC2B, MIR149, EVPL, ENSG00000256591, PCBP4, ENSG00000186301, ENSG00000182057, SPOUT1, LHX1, AC092117.1, TMEM120A, ENSG00000249738, TIA1, SOX18,
ENSG00000249679, TMEM178A, ZNF367, CORO2A, AC010547.2, LOC105377134, SPINT2, ACTB, SRCIN1, ANKRD46, AURKA, DCTN2, CETN3, E2F2, TMEM191A, LTV1, KCNQ2, ADGRG1, BAIAP3, PDXDC2P-NPIPB14P, STARD6, FAM184B, DCTN6, GLRA1, NFIC,
TAB1, ZNF230-DT, ASB16-AS1, SPOCK2, PI4KA, HK2-DT, FAABTP, SRR, RN7SL832P, ENSG00000237945, WNT11, MARCHF5, KIF25, FSTL3, AL122034.1, CLCN5, FHIT, TXN2, WDR53, ENSG00000274430, AL445645.1, SHTN1, ANKDD1A, AMD1, FUT8,
PSMD6, ZCCHC10, ZNF23, NAPB, AC092687.2, ENSG00000260430, CYTH2, PDE7B, CLN8-AS1, PAK1, AC083864.1, WDR36, PLEC, ENSG00000272734, ENSG00000279025, FOSL2, SNHG11, SPHK2, SRRD, ENSG00000273674, KLHL7, TEDC2, CKMT2-AS1, KBTBD7, ZNF583,
KLHL17, EIF4EBP3, ENSG00000231856, PPFIBP2, CRACDL, WDR46, ENSG00000228700, CPNE9, PXDNL, KTN1-AS1, HSD11B1L, SCO1, NKIRAS1, TUT4, RN7SKP114, LMNA, TSTD1, ENSG00000283156, LMNTD1, COG1, APBB3, PON3, SPIN1, LTBR, ENSG00000223635,
GPC1, RTN4RL1, KIAA1217, PITPNM1, AC005486.1, AP005131.2, DEPP1, SLC60A1, CKS2, ARPC2, OLFML2A, RNF213, ACOT2, NUS1, HLX-AS1, MKLN1, THNSL2, VPS13A-AS1, PTGR1, PTK7, NUP160, LOC105371200, LYSMD3, SBF2-AS1, UBA52,
METTL8, AFF3, TMEM161B, LDAF1, IRF2-DT, MIF, AK4, DDHD1, FCRLB, KITLG, HOXC11, IFT74-AS1, FAM220A, PTRH1, SLC38A6, ENSG00000238166, ARPP21, ARL8B, CKAP5, CDK5R2, ERI1, LIAS, BIRC3, AC100778.3, VRTN,
ENSG00000240006, ADAM11, ZNF440, ABCA5, ATP8B3, ENSG00000236514, OSGIN2, RNU6-616P, MUC13, AP003396.3, ELF5, C4orf36, RIN3, CSKMT, VMP1, RLIM, ENSG00000264070, LINC01322, CHTF18, CFAP74, CPSF7, MIR4453HG, ARCN1, JARID2-AS1, MEIS1,
SACK1G, AC010719.1, FKBP5, MAGEB10, RPS7, MCCC2, PKIA, MTERF1, ARHGAP29-AS1, UBC, CARF, AL162311.3, BEX2, TMCC1-DT, BRI3BP, DPCD, CRYZ, EYA1, RAB1B, ENSG00000234556, TMEM198, ENSG00000151327, CD83, PRRG2, GPR39,
PABPC4, ITPRID2, INKA2-AS1, ENSG00000249740, ERCC3, AC005618.1, ENSG00000228327, ENSG00000228485, OLFM1, RNF115, ARHGEF25, CHRNB4, MTMR8, PRPF19, MIR3681HG, PHPT1, YTHDC1, ESYT2, FPGS, WARS2, USP27X, ENSG00000244573, DPP4, SRSF5, DNMT3A,
EXOC6, MCEE, CD24, NUDT16L2P, EPPK1, KIAA1671, ENSG00000273179, DSE, VPS11, SGO2, GRIN2A, SRFBP1, PCDH15, ZNF112, PCP4, FRS2, CLDN3, MMRN2, ZNF667-AS1, GPBP1L1, ECT2L, PTCD3, ENSG00000264187, FOLR1, GPD2,
KDM5A, ARMH4, FOXP4-AS1, TNS3, GRPEL1, PKM, ENSG00000252787, UTP20, AC106028.2, AC034223.1, ENSG00000243705, NBPF15, ATXN7L3, CYP2W1, LOC124906892, PPP1R14B-AS1, WASHC2FP, RNF225, TAS1R1, ARHGEF3, MRPS27, TAOK1, ANAPC15, RNF181, VAPA,
CDKN2B-AS1, EEF1A1P23, EIF1AX, ITGA7, SEC24B, ENSG00000255045, SMC5, ENSG00000269646, COMMD9, ENSG00000229259, ELP6, FANCD2, MGMT, C11orf65, PCSK6, ZNF385C, ENSG00000227803, TIGAR, AC126696.1, MIR5684, LOC102723971, HLA-DMA, LMBRD2, SMC2, ENSG00000279742,
VPS9D1-AS1, AC069213.1, C6orf47, GLB1L, ENSG00000279329, RPL21P122, SDC1, ELOB, SP110, RWDD1, GTF2I, PRRC2B, C19orf33, HIPK3, GATA2, NHEJ1, KAT2A, SLC25A32, UBA3, AC010776.2, SURF2, ZNF213, FAM151B-DT, STMP1, ENSG00000276210,
AC011363.1, FAM133GP, BPIFB2, TP53I11, KHDC4, TXNDC12, BLOC1S6, VDAC1, FHDC1, MIR23A, ZNF277, VILL, TCFL5, H2BC16P, POMGNT2, MIR4279, KCNK4-CATSPERZ, TMPRSS13, CDH3-AS1, ASB8, BORA, WDR55, KIF20A, HOXC4, NOL8,
RNA5S12, MBD3, NDUFAF5, VPS26B, ZSCAN16, TCF4-AS1, AL583722.2, AC074032.1, CCDC150, SYNE3, ALDH3A1, CCNJL, FBXO34-AS1, CLN8, PMF1, TMEM125, ANXA5, PARD3B, LOC100507053, PTPN6, FGF14, RASGRP1, BCL11A, ZMYND10, VESTAR,
ENSG00000248235, ITPRID1, ENSG00000263934, AC068993.2, MTIF2, ENSG00000273269, CHLSN, LOC101929130, ALG5, GDPD1, TRIP4, NSUN7, FER, MRPL57, MED27, AC133644.2, FILNC1, SPRYD7, CPPED1, RBMS1, MCF2L2, ST3GAL5, LINC01940, UTS2B, TAF1A-AS1,
TDRP, CRNKL1, ARHGEF7, AC006504.7, PTPRK, GFUS, SATB1, IL10RA, TSPAN4, PDPR, RPL23, MESD, TMC1, CLK2, NBAS, ZNF503-AS2, RNFT2, SUGT1, PRR5, ZNF442, SLC50A1, ZNF768, DCUN1D2, MROH8, ADGRV1,
ZNF844, CCDC183, AMMECR1L, PSMB3, DLX3, WDR33, METTL13, KLHDC1, POMP, RPS10, PRKAA2, SNX33, EFCAB13, FOXO1, SNAP47, LRRFIP1, MATCAP1, UGDH-AS1, MAK16, AMPD3, POLR3E, SCRN3, CMTM4, VPS53, ENSG00000256917,
LRRC42, ACADM, ANKAR, EOLA1-DT, AC093904.1, AGAP1-IT1, ATP2B4, LINC01929, HMBOX1, FBXO43, LOC124903398, KCNJ2-AS1, DHDH, NSG2, LOC124904634, NHLRC3, SEC61B, DIS3L, AL139035.1, NCK1, NUDT16-DT, TUFM, SETD5, ENSG00000280187, TNS2,
ADAMTS1, LINC00896, Z99943.1, RNVU1-27, BTNL9, NFKB1, MYCBPAP, RRP8, FAM24B, TMEM179, ARMC5, METAP2, USP12, ZNF224, ENSG00000270435, RNFT1-DT, TMED5, RASSF1, AP3S2, VSTM2L, MID1, PITPNA, MED31, ENSG00000269961, AC022509.4,
STX10, SCGB3A1, VEGFB, FLRT3, ZNF670, USP2, PPIE, TBPL1, MIR3180-4, ARMC3, RPL5P28, F2, TDP1, LINC00910, LINC00886, ENSG00000267799, AL160291.1, KRT18, DENND6B, BCAR1, NAE1, ST7L, RBBP9, KANTR, LONRF1,
SRSF2P1, GMPR, PLPP6, S100A16, SOWAHD, TIGD3, ZXDC, FGF13, SP1, SLC35A4, TUBA1B, IKZF4, BTG1, LYPD5, PRKAR2A-AS1, FAM78B, RNVU1-21, ALG11, RPS6KA2, MEF2C-AS1, ENSG00000275630, ZNF395, WLS, SLC27A5, PPP4R2,
LOC124900275, PAN3, POLR3G, DNMT3B, TATDN2, MELK, C18orf32, ENSG00000235497, ENSG00000276958, DDX19B, KDM4B, SORT1, ANKFY1, SYVN1, YIPF3, AC116312.1, AL513164.1, LLPH, LINC00051, C8orf33, UBE3B, ZRANB2, NRAS, LINC01990, TFAM,
NDUFA12, S100A8, ENSG00000272282, LIMA1, BIRC5, CALU, THSD4, FER1L6-AS2, AL033528.2, POM121L2, ENSG00000234233, DVL1, WDFY1, PLK1, USPL1, SRCAP, AC003102.1, TESK1, TBC1D17, LOC101929609, OSCAR, SCARNA13, ARRDC3-AS1, SCMH1-DT, MESP1,
CDC40, AC134349.1, GALNT12, ENSG00000273189, TIFA, ENSG00000257912, ENSG00000259984, NLN, ARMCX5-GPRASP2, BMP6, EXOC7, ADGRE3, ALG3, RCAN3, RNU6-782P, TMPRSS12, LSM1, ENSG00000231770, ZNF684, SNORD55, PKP4, MSH2, RNF149, RYK, EAF2,
CA8, ZNF766, ANAPC2, TRGV1, PCDHB13, MRPS21, TUT1, MIEF2, ZNF223, NLGN1, DYRK2, DHX40, AC127002.2, ORAI2, PTP4A2, LINC01359, CRX, SIRAL1, RFNG, ENSG00000276116, SMKR1, FAM43A, KIF23, DHX57, RTN4R,
PLA2G3, PDZD11, STARD7, ACBD3, GZF1, CAPN12, MIR6068, GAL3ST1, ATMIN, AC104187.1, SMIM29, ENSG00000282097, ENSG00000273062, ACKR2, SCAMP2, BHLHE41, PFAS, ENSG00000261514, MIR6830, MTRFR, SLC38A5, ZNF350, AL161668.1, LOC100130587, MEIS2,
SMARCC2, HSPB8, DDR1, ABCA1, TNK1, SUGT1P3, PDCD4, MAML2, ITGB4, GNAI2, ARHGEF9, RNF150, LOC101929538, LINC02997, AC124944.1, GPC1-AS1, WDR47, RPS6KB1, MRE11, BAHD1, DAP, CARM1, REST, KCTD5, GPR153,
RTP5, LRRC31, RPL26L1-AS1, KPNA7, CAMK2G, TXN, AC242842.1, CPOX, ENSG00000258566, DYNLT4, LRRC34, STRIP1, ASH2L, RASAL2, EVC, ST6GALNAC6, CHCHD10, SHROOM3, VWA7, POLI, TAF4B, GOLGA4, ARHGEF1, PRELID1, BPNT1,
SYT17, VPS25, SESN1, RMRP, DSTN, FAM86EP, FEM1C, SUSD4, TENM3, ZNF143-AS1, KCNH1, USP31, NRXN2, MAP2K4, CNGA1, SS18, OR7E14P, DMGDH, ELP2, CFAP184-OT1, ENSG00000235214, GPALPP1, H1-2, POP4, DNMT1,
MAFA, LYPLA2, AC126773.6, MCFD2, RHOBTB1, SDAD1, GAD2, PDIK1L, PCDHAC2, ENSG00000204121, LINC01251, THOC2, ZNF286A, HNF4A-AS1, ENSG00000283142, ISG15, WTIP, C18orf54, MAB21L4, ATP7BP1, EIF3F, CHIC2, SLC25A39, ERLN, METAP1D,
ENSG00000124224, NLRP12, FBXO38, SCUBE2, FBXO30, ERN2, PLIN5, GJC1, ARL13B, STX18-AS1, PTP4A1, KANK2, UGGT1, ENSG00000233509, AC025287.2, JPX, GPR162, MCMBP, NADSYN1, ATRN, DMKN, PIP4P2, IFT80, CERS1, ATOSB,
TENT5A, PDXDC1, CTPS2, IFT25, ENSG00000258325, SCP2, LDLRAD4, RNA5S17, LOC93429, GNAO1, RMC1, FNIP2, AC244452.3, ENSG00000272822, MED23, CIART, F11-AS1, CYRIB, HILPDA-AS1, DCTPP1, MIR3147HG, LINC03143, LINC01260, PCBP3, WARS1,
BCL2, NPM3, RNU7-27P, CLPSL1, ENSG00000280161, COTL1, ZNF354A, CREG2, LOC124904613, RNU6-563P, PDE4D, IFT22, CLVS1, FALEC, ENSG00000234261, UBXN4, ENSG00000225832, HFE, KLLN, KIF22, SCARA5, HTR7P1, AEBP1, LRRCC1, DIS3L2,
AC026316.2, C2CD2L, ZFP91, CREBRF, RNF103, ATP1A1-AS1, AC092070.4, TRAPPC13, ZNF22-AS1, MORN4, ENSG00000204685, ENSG00000279068, TM4SF1-AS1, ZNF107, MRPS33, PRRT2, ATP6V0A1, ATIC, FAM184A, MTHFD2P7, PINK1, SYNJ2BP, ZNF101, USP34, C11orf68,
STRADB, ANKRD44, CP, SCFD1, PRCC, MACROD2, DCLRE1C, MIR370, HSF2BP, PUS10, JUND, MIR5694, TNFRSF10A, SMIM13, KXD1, GNMT, WHSC1L2P, SOD3, TMEM255B, URB2, MIR378D2HG, FKBP4, ENSG00000266824, MIR3667HG, ATP2B1-AS1,
LRAT, ZBED8, FAM76B, COPS3, RASEF, NUDT6, CSRP1-AS1, VEPH1, DYNLL1, AP3B1, FBXO7, SEPTIN11, RRS1, AC006033.2, FXN, ACAT2, ETFA, PCGF2, CFL1P1, TMEM30A-DT, COL12A1, RASGEF1C, KMT2D, LINC02880, FBXO31,
CABYR, NFKB2, RPUSD3, WNT6, HPCA, HOXA2, SSH1, CCDC7, CANX, MIR6811, MTCL1, ATP6V1G2, ZNF470-DT, DSCAM-AS1, DCP1A, PLOD1, SRD5A3-AS1, FOXI1, FOXL1, ENSG00000263020, TSEN54, COL6A2, EVL, SARAF, MAPKBP1,
KLK2, ENSG00000273106, IL17RE, GTPBP3, ENSG00000260927, CACNB1, ASB13, ARMCX6, TRPC6, TRIM59, LINC02028, DHRS3, POLD4, CACNA2D3-AS1, C17orf75, ENSG00000281039, SLIT1, ENSG00000272869, MOB3C, ENSG00000272562, PDAP1, CYTH1, GJB6, MAP7-AS1, ABCB8,
HHIP, MYO1B, TCEA2, ENSG00000184012, HOXC13-AS, PPP2R5A, PFKM, CWF19L1, PXK, AC068492.1, RPS6KC1, KCNK13, RNF138, INTS5, CD2BP2, MAP4K1, LINC00485, ENSG00000214796, CIAO2B, RGS10, PTAFR, PICALM, AL355472.2, ENSG00000253227, MIR148A,
CEPT1, DYM, MYO1B-AS1, NDUFB9, C6orf132, RASAL2-AS1, ARHGAP26, PNKD, CCNL1, EPAS1, PEX10, EMP3, ZNF17, CRYBG3, TP53BP1, ENSG00000241146, RCC1, MED12, OVCA2, PGRMC2, SMARCD1, MRPS30-DT, RAB11FIP4, ENSG00000205976, ARHGEF38,
ENSG00000257488, PRRC1, FAM21EP, HECTD2, IQCH-AS1, PADI3, CHUK, ENSG00000203321, AQP4, CREB3, SAXO1, ARSG, AC008622.2, AC087239.1, SLC35D1, ZFP69B, ALOX5, COA5, XPNPEP3, LPP, AC007849.1, BLTP1, RBM7, ELP3, PUM2,
ENSG00000251298, CCDC148, TRBV14, EP400, SPEF1, PKIG, ZNF532, AC135279.4, PHC3, FSTL4, PDLIM7, CLIP1, SHLD3, TNFRSF18, GLT8D2, ZNF211, RING1, TAF1, AURKAIP1, EMC3, ZNF135, ZNF84, TRAF3, MIR152, DDX18,
RPIA, QPCTL, NRDE2, GGCT, SLC2A9-AS1, DGKG, SHBG, FNDC3B, LOC105373888, CAPS2, CDKN2B, HAUS2, ENSG00000279422, MCF2L, SLC3A2, ERICH6-AS1, DLX2-DT, CSH2, HDHD3, RFK, PEX5, AL355482.1, FMR1, ZNF607, IPMK,
MCM8, LAMA5, ACTR3, ALKBH1, NBPF1, RCAN1, LINC01168, PIK3R3, H2BC9, CBX3, MYOM3, PDK4, GTF2A2, ZNF7, PRKAA1, SASH1, ZNF283, SNX4, YPEL1, EMC10, CCDC9, TYK2, DPF1, GNB1-DT, LINC02757,
FIBP, ENSG00000224157, NR3C1, RNA5SP19, ZBED6, ENSG00000263293, XPOT, ENSG00000279040, SNRPG, ENSG00000246889, PRSS23, FRMD8, CIB2, CPNE4, AC133919.1, PRKAB1-AS1, AC116351.2, RTBDN, NUP214, SACK1D, RPL27, PPP4R4, DMPK, TMEM185A, RAD18,
EML6, USP48, SMAP1, KBTBD6, PLAGL2, CDKN2A, RPL26, ACTN1, PCOLCE, SNORD25, CA9, VEZF1, ATP5F1E, CMC4, VKORC1, ZNF333, MIR4669, CRTC1, ENSG00000197943, UBQLN2, SCAF11, GPR143, COL6A1, ENSG00000256950, FBXO10,
VTN, ZNF618, TMEM132A, LRRIQ3, PSMC6, FAM222A-AS1, ENOPH1, TTC21A, MBD6, GLO1, CIPC, ENSG00000280266, POLDIP2, AC242426.2, ENSG00000235525, AC021491.1, RERE, ELMO3, C21orf91, ATG4D, ENSG00000233483, BRD3OS, BCKDK, PAWRP1, CDK13,
NOS2P4, CDH24, HDAC7, PXN, PLPP5, TM2D3, BRCC3, RAI2, CHURC1-FNTB, H2AC21, TRGV5, TAC4, ARHGAP11B-DT, MIR5708, MAP1LC3B, SOS1, TMEM116, SNHG17, EPHX2, DNER, LRRC15, COX4I1, ACOT1, RPS11, PGR,
MAPK3, ENSG00000271880, USP37, MYO6, TSR1, AC013731.1, SLC26A7, SYBU, PLEKHN1, ZNF692-DT, SDAD1P1, LINC02018, PLEKHG6, TOR1A, NELFE, HELQ, FPGT, WDR76, ALKBH2, GIHCG, LINC02763, LRRC75B, ARMC9, AC105137.2, JSRP1,
SLC8A2, MGAT4D, RPL13A, ENSG00000251535, ITGB1-DT, METAP1, AL139246.4, PGAP1, GKAP1, MLEC, ENSG00000260249, RND3, NAP1L4P3, AC068790.6, FGF5, SPACA6, RAB3IL1, WDR11, PRUNE2, SETBP1, ECHS1, FRA10AC1, SPTBN1, ENSG00000260213, STXBP5L,
ANKRD20A5P, TUSC3, DNAAF9, C1QTNF6, SRSF10, AL138918.1, CHRNA3, AC008440.3, NPM1, NCAPH2, TM9SF3, TMEM74B, RAPGEF5, AC009403.2, RFX3, UQCRH, DDX11L5, ATF1, CUL1, RRP36, FLNC-AS1, HIVEP1, CYP2S1, PGGT1B, ANKRD10,
ZC3H3, ANKRD18B, ENSG00000262660, RPS2P37, MIR4522, CHRM1, AL354919.1, FRMD6, HHATL, MIPEPP3, FBXL17, SLC24A1, ANKMY1, ENSG00000263809, RNF141, ENSG00000278531, SMIM35, ZNF19, TIMM21, WASF1, YTHDC2, NT5DC2, GPBP1, REEP3, GINS1,
PRKCG, PARD6G, MIEN1, CCDC88A, CCDC74B, FKBP3, PVR, ENSG00000259235, DNAAF5, MYO19, ENSG00000283332, AC126763.1, ENSG00000272172, GARS1, SYT7, PDSS1, GPR155, ENSG00000254610, TSNAX-DISC1, MIR205HG, CNTN4, MSMO1, AFAP1, KCNF1, TRPC1,
ENSG00000217372, MIR203A, R3HDM2, AC090607.5, PRODH2, TPP1, RNA5SP371, AC022007.1, CCDC40, SPATA7, GOLPH3, LOC124900192, TOM1L1, EFL1, ENSG00000265888, RPS9, LPO, GGT1, TUBA1C, MTFMT, ZNF653, ENSG00000268230, MCOLN1, ROSSALIND, NUP188,
CFAP43, STYXL1, TGIF1, IMPDH2, ENSG00000272663, MIR1302-3, SLC38A4-AS1, SHC1, AL020997.2, FANCD2OS, EID2B, ZNF550, INHBA, MIR3936HG, AC091212.1, PHYH, ENSG00000275201, JMJD4, ANGPT1, TCEA1, SENP1, HNRNPH2, NOP9, AL355490.2, CCDC124,
PAQR3, ITPK1, ATP1B3, MTERF3, LOC100996437, RHOT1, ENSG00000228265, CWF19L2, CILK1, AC067930.1, EOLA1, EHF, LAMTOR3, LOC124906685, ENSG00000272916, TMEM147-AS1, ENSG00000261215, USP14, KMT2C, DNAJC24, VPS50, RIC8B, MMEL1, COP1, KDM4D,
AC121761.2, SLC66A1, ADAP2, SLC35A3, CTSF, ELL2, MAPK1, CYP4F8, PIP4K2C, LOC124906380, UBE2A, MIR3659HG, PRELID3BP5, SNTA1, AC008764.6, DNAJB13, RPS24, ZNF28, FAM162A, HSBP1, HNRNPD, ZNF778, GPR156, ENSG00000233825, AKIRIN1,
ALDH1A2, ZNF853, C15orf40, STKLD1, SUCLA2-AS1, NOL4, DICER1, CDH22, CTBP1, ANKRD34A, ZNF585A, KRTAP5-14P, RXRG, PSMB8, VIRMA, ASB7, MSI2, ENSG00000263096, STX6, LRRC59, ENSG00000264431, ZC3H4, CFAP300, ZNF142, C1orf122,
KCTD1, NDUFS2, SGTB, LOC101928335, RPL5, ATP13A3, AL133396.2, GABRE, IFT20, CC2D1A, RASA1, ELFN1-AS1, SF3A1, AC068700.1, SNORA44, MTNAP1, CSNK1D, CLPSL2, SNX2, TRABD, ENSG00000212127, INKA2, ENSG00000260420, POU2F2, IL20
